Organism: Homo sapiens
Source: miEAA, miRTarBase mature

microRNAs (2):
- hsa-miR-200a-3p
- hsa-miR-182-5p

microRNA set: PCDH8
